# ZNF572 (zinc finger protein 572)

Organism: Homo sapiens
Source: TransmiR v3, ChIP-seq

Level 1: binding at a predicted promoter (7):
hsa-mir-12136 hsa-mir-1302-3 hsa-mir-3913-1 hsa-mir-3913-2 hsa-mir-4503 hsa-mir-626 hsa-mir-7-3

Level 2: binding at a promoter supported by high-throughput data (7):
hsa-mir-1255a hsa-mir-3662 hsa-mir-4438 hsa-mir-499a hsa-mir-5089 hsa-mir-6862-1 hsa-mir-8066
